Organism: Homo sapiens
Source: Harmonizome dataset TargetScan Predicted Nonconserved microRNA Targets
Set type: microRNA
Association: target gene-microRNA associations predicted using nonconserved miRNA seed sequences
Measurement: association by computational motif search

Genes (47):
OLFML2A, ZNF138, SDCBP2, EYA4, TMPRSS2, CAPN15, TMEM132D, CDK1, SHISAL1, PLN, GDAP1, AFMID, UQCC3, VWA1, JMY, HSFY1, HSFY2, KCNJ9, EVL, GATA2, ATP6V0A2, ABCC3, LRRC59, CNTN3, NRP2,
G3BP1, ARMCX6, SLC15A5, ZNF732, SF3A2, S1PR3, CYREN, TTC39C, GLB1L2, DENND2B, SERINC5, DENND5B, TLR4, GIMAP1-GIMAP5, SPATS2L, GIMAP5, SHISA2, ARHGAP23, ICOS, AMY1A, AMY1B, AMY1C

Set: hsa-miR-4754
Link: http://www.targetscan.org/cgi-bin/targetscan/vert_70/targetscan.cgi?mirg=hsa-miR-4754
